microRNA set: Nln
Species: Mus musculus
Database: miEAA, miRTarBase mature

microRNAs (10):
mmu-miR-297b-3p, mmu-miR-344e-3p, mmu-miR-376c-3p, mmu-miR-3060-3p, mmu-miR-410-3p, mmu-miR-466d-3p, mmu-miR-466a-3p, mmu-miR-344d-3p, mmu-miR-466e-3p, mmu-miR-467g
